Compound: PD228204
Species: Homo sapiens
Database: Probes & Drugs

Targets (17):
- POLB (DNA polymerase beta): biochemical pActivity 4.95
- MEN1 (menin 1): biochemical pActivity 5.0
- ALDH1A1 (aldehyde dehydrogenase 1 family member A1): biochemical pActivity 5.35
- KMT2A (lysine methyltransferase 2A): biochemical pActivity 5.0
- RAD51 (RAD51 recombinase): biochemical pActivity 5.7
- FFP: biochemical pActivity 4.95
- L3MBTL1 (L3MBTL histone methyl-lysine binding protein 1): biochemical pActivity 4.6
- HPGD (15-hydroxyprostaglandin dehydrogenase): biochemical pActivity 4.95
- PKM (pyruvate kinase M1/2): biochemical pActivity 4.9
- BLM (BLM RecQ like helicase): biochemical pActivity 4.9
- DNAB: biochemical pActivity 4.74
- MAPT (microtubule associated protein tau): biochemical pActivity 5.35
- TGR: biochemical pActivity 4.85
- MAPK1 (mitogen-activated protein kinase 1): biochemical pActivity 4.7
- LMNA (lamin A/C): biochemical pActivity 4.75
- FTL (ferritin light chain): biochemical pActivity 4.25
- RORC (RAR related orphan receptor C): biochemical pActivity 4.45
